Transcription factor: NFIA (nuclear factor I A)
Species: Homo sapiens
Database: UniBind robust binding sites
Method: ChIP-seq peaks with a well-placed motif match, within 1000 bases of a transcription start site; from most of the collection's experiments

Genes with a site, most supported first (1850):
AL390719.3, SCNN1D, INTS11, CPTP, CALML6, LOC124903824, MORN1, RER1, ENSG00000238164, TNFRSF14, PRXL2B, ENSG00000227589, AL365330.1, LRRC47, ICMT, ICMT-DT, ESPN, THAP3, ERRFI1, ENSG00000238290, ENSG00000229716, SPSB1, LZIC, NMNAT1, AL357140.2,
KIF1B, PGD, MASP2, MTHFR, CLCN6, LINC02766, CASP9, AGMAT, RNF186, SH2D5, AL663074.1, LINC02596, ENSG00000283234, C1QC, KDM1A, TEX46, ZNF436, Y_RNA, ZNF436-AS1, TCEA3, E2F2, RPL26P8, AL445648.1, MAN1C1, ARID1A,
ZDHHC18, SFN, GPN2, NR0B2, TENT5B, WASF2, SERINC2, PTP4A2, LOC128031832, SMIM12, NCDN, KIAA0319L, AGO3, AL591845.1, CSF3R, AKIRIN1, PABPC4, SNORA55, LOC100128362, AL391730.2, SLC6A9, HPDL, MMACHC, CCDC163, GPBP1L1,
PIK3R3, RAD54L, SLC5A9, LINC01562, EPS15-AS1, ENSG00000213735, ENSG00000237663, AL357673.2, ACOT11, ENSG00000260971, ENSG00000283445, LOC101926907, ENSG00000290013, ENSG00000237352, NFIA, NFIA-AS1, RPSAP65, ENSG00000185031, DNAJB4, ENSG00000213561, IFI44L, RN7SL653P, BCAR3, ENSG00000224093, ARHGAP29-AS1,
ENSG00000230434, PALMD, EXTL2, AC104506.1, LRIF1, WNT2B, MRPL53P1, PPM1J, ENSG00000261595, VANGL1, PHGDH, ZNF697, PDZK1, ENSG00000244619, H2BC21, ANXA9, SELENBP1, TUFT1, AL365436.2, RORC, S100A14, S100A1, S100A13, MIR190B, PMVK,
AL451085.1, ZBTB7B, ADAM15, RXFP4, LOC105371729, LAMTOR2, UBQLN4, LMNA, TSACC, CCT3, MIR9-1HG, BCAN-AS2, IGSF9, DCAF8-DT, ADAMTS4, NDUFS2, UAP1, ENSG00000259788, MPC2, DCAF6, FMO1, CRYZL2P, SOAT1, GS1-204I12.4, PPFIA4,
ATP2B4, SNRPE, AL592146.2, DSTYK, ELK4, EIF2D, C4BPB, LAMB3, RCOR3, SNX25P1, AL356310.1, ATF3, ENSG00000235182, PROX1-AS1, SMYD2, GPATCH2, SPATA17, SLC30A10, LOC124904668, RAB3GAP2, MTARC1, ENSG00000286231, LOC102723834, AC099066.1, H3-3A,
ENSG00000287627, RN7SKP276, RPS24P4, AGT, DISC1, LINC01132, LNCATV, LINC01348, NID1, AL359259.1, ENSG00000272195, LINC02897, ENSG00000229672, AL513303.1, AL355303.1, LOC105376380, ENSG00000289920, MIR1915HG, MIR1915, AL158211.3, KIAA1217, ACBD5, SPTLC1P1, EPC1, ZFAND4,
ENSG00000234102, HNRNPH3, TACR2, CDH23-AS1, DLG5, ENSG00000233871, ZCCHC24, DPY19L2P5, PPP1R3C, ENSG00000276490, ARHGAP19, ARHGAP19-SLIT1, PYROXD2, SLC25A28, ENSG00000260475, BLOC1S2, KAZALD1, KAZALD1-DT, PITX3, ARL3, SFXN2, STN1, SMNDC1, CASP7, CACUL1,
EEF1AKMT2, ENSG00000258539, ENSG00000226900, PRAP1, IFITM3, AC136475.5, RNH1, EPS8L2, TSPAN4, MUC5B, TRIM6, TRIM6-TRIM34, CYB5R2, WEE1, SWAP70, ADM, ZBED5, ZBED5-AS1, CALCP, PLEKHA7, SAAL1, ENSG00000255254, LDHA, TMEM86A, SVIP,
AC006299.1, LGR4, LGR4-AS1, MPPED2, TCP11L1, HIPK3, CAT, SLC1A2, PRDM11, SLC35C1, CRY2, ENSG00000255007, F2, PACSIN3, DDB2, NR1H3, SPI1, MTCH2, OR9Q1, FAM111A, FAM111A-DT, LOC100422399, STX3, SYT7, TMEM258,
FEN1, MIR611, FADS2, FADS1, INCENP, AP002793.1, AHNAK, AP001363.2, MTA2, VEGFB, AP001453.1, FKBP2, LOC114841035, PLCB3, ESRRA, SNX15, ENSG00000270775, CDC42EP2, LOC105369344, SLC25A45, MALAT1, LTBP3, SIPA1, RN7SL309P, MUS81,
CFL1, DRAP1, C11orf68, ZDHHC24, ACTN3, SYT12, KDM2A, CARNS1, AP003096.1, AP000439.3, LINC02747, SHANK2, NADSYN1, ARAP1, SLCO2B1, KCTD14, DLG2, TMEM126B, C11orf97, YAP1, ENSG00000289383, ACAT1, AP002433.1, ZC3H12C, C11orf52,
CRYAB, AP002755.1, CADM1, AP003174.1, AP000997.3, APOC3, ENSG00000235910, APOA1, MPZL3, ENSG00000255239, C2CD2L, DPAGT1, USP2-AS1, STT3A, ENSG00000149557, CDON, SLC6A12, LOC105369595, TULP3, ENSG00000243507, GAPDH, ZNF384, ENSG00000289303, C12orf57, RNU7-1,
U47924.2, SLC2A14, ENSG00000290484, FAM86FP, AC092745.5, ENSG00000256720, CREBL2, EPS8, AEBP2, CMAS, SSPN-AS1, ITPR2, CCDC91, AC022364.1, SINHCAF, FLJ13224, RPLP2P4, FGD4, SCAF11, ENSG00000289046, SLC38A2, SLC38A4-AS1, NCKAP5L, AQP5-AS1, AQP6,
TMT1A, ENSG00000289695, SCN8A, KRT8, TNS2, SPRYD3, IGFBP6, MYG1, MYG1-AS1, ENSG00000257477, CS, ENSG00000257303, BAZ2A, LOC101927608, LRIG3, LRIG3-DT, HMGA2, RNA5SP362, CAND1, ENSG00000256678, ENSG00000289595, MDM2, ENSG00000257818, TSPAN8, LGR5,
LOC124902964, AC090109.1, ATXN7L3B, AC025257.1, NUDT4, ENSG00000257252, AC073655.1, MIR7844, ENSG00000289510, HAL, ENSG00000257878, ACTR6, ENSG00000257489, GOLGA2P5, SCYL2, DEPDC4, NR1H4, CHPT1, NT5DC3, ENSG00000257327, TXNRD1, EID3, RNU7-94P, SELPLG, UNG,
AC007637.1, ANAPC7, SH2B3, MED13L, WSB2, AC084018.1, LOC105370047, BRI3BP, IFT88, LOC105370103, RPSAP54, AL160035.1, ENSG00000218198, PAN3, ENSG00000261485, N4BP2L1, N4BP2L2, WBP4, ENSG00000226519, SMIM2-AS1, LINC00330, RCBTB1, UTP14C, MIR759, LINC00397,
CLYBL, ASNSP3, TPP2, BIVM, POGLUT2, BIVM-ERCC5, EFNB2, ANKRD10, AL442128.2, TUBGCP3, MCF2L, AL356740.3, PROZ, ADPRHL1, CHAMP1, PNP, RNASE2, AL161668.1, TRDD1, TRDD2, OXA1L, OXA1L-DT, REM2, AJUBA, CDH24,
JPH4, IRF9, AP4S1, STRN3, NFKBIA, ENSG00000258671, KLHL28, TOGARAM1, RN7SKP193, PYGL, KTN1, LINC00216, L3HYPDH, JKAMP, PCNX4, PCNX4-DT, RHOJ, SGPP1, RDH11, LOC107984709, ACTN1, SIPA1L1-AS1, AC005280.1, MIDEAS, YLPM1,
PGF, JDP2, ENSG00000259319, ENSG00000289918, IFT43, ENSG00000288762, LINC02288, LINC00642, ENSG00000258595, SERPINA5, AL049839.3, LOC105370670, DYNC1H1, HSP90AA1, MIR4309, TNFAIP2, ENSG00000259717, ENSG00000289917, COA8, AL132712.1, INF2, CEP170B, PLD4, TEDC1, UBE3A,
MIR4715, KLF13, ENSG00000259380, SPRED1, ENSG00000175779, LOC105370777, BMF, RPLP0P10, INAFM2, CCDC9B, IVD, GCHFR, NUSAP1, LOC105370792, PLA2G4D, STARD9, ELL3, SERF2, SLC28A2-AS1, AC051619.11, ENSG00000259342, ENSG00000259354, SQOR, CEP152, ENSG00000259700,
ENSG00000273674, RNU6-90P, ENSG00000259712, AC023906.3, ENSG00000259709, MYO5C, ENSG00000259301, ENSG00000280362, PRTG, POLR2M, AC084781.2, LOC100289091, ENSG00000260375, ENSG00000291257, ENSG00000259459, USP3-AS1, SNX22, RNU5A-1, RNU5B-1, ENSG00000242634, ENSG00000245750, ENSG00000260173, PKM, ADPGK, NEO1,
UBL7, UBL7-DT, AC100835.1, CLK3, PPCDC, CSPG4, TSPAN3, IDH3A, MORF4L1, ENSG00000279235, ABHD17C, AC023302.1, ENSG00000284709, RPS17, ENSG00000278013, ENSG00000284803, AP3B2, HOMER2, RAMAC, BTBD1, MIR4515, UBE2Q2P1, LINC00933, WDR73, NMB,
SLC28A1, AP3S2, RN7SL346P, SEMA4B, RN7SL736P, BLM, CRTC3-AS1, MAN2A2, RCCD1, VPS33B, VPS33B-DT, AC068831.6, ENSG00000284946, AC106028.2, AC108457.1, ENSG00000289464, ENSG00000259424, AC015660.2, LINS1, ASB7, ENSG00000259579, LINC02348, DDX11L10, ENSG00000290038, WFIKKN1,
MCRIP2, ENSG00000228201, STUB1, SSTR5, SSTR5-AS1, GFER, RAB26, PGP, ECI1, ABCA3, ABCA17P, MIR3178, FLYWCH2, TNFRSF12A, CLDN6, ZNF200, LINC01569, TFAP4, PAM16, HMOX2, NMRAL1, SEPTIN12, SMIM22, C16orf89, RN7SL743P,
EMP2, PRM3, LOC124900380, ZC3H7A, AC010333.3, KIAA2013P1, PKD1P6, AC126763.1, MIR3180-4, NDE1, MARF1, MIR484, ENSG00000280429, ENSG00000260430, KNOP1, ACSM5, ACSM1, THUMPD1, DCUN1D3, ABCA15P, ENSG00000283421, ENSG00000258186, ENSG00000291073, OTOA, UQCRC2,
AC092119.2, MOSMO, AC092119.3, POLR3E, USP31, CHP2, SLC5A11, ZKSCAN2, ZKSCAN2-DT, AC109449.1, NUPR1, SULT1A1, AC009093.4, ENSG00000198106, ENSG00000289029, GDPD3, ENSG00000261416, RNF40, CFAP119, BCKDK, TGFB1I1, MYLK3, LONP2, NKD1, SALL1,
LOC105371256, LOC107984901, MMP2, CX3CL1, RNU6-269P, ENSG00000260186, NDRG4, GOT2, ENSG00000245768, ENSG00000260851, ENSG00000288854, ATP6V0D1, ATP6V0D1-DT, MIR6773, TMED6, ENSG00000259900, NFAT5, MIR1538, WWP2, ST3GAL2, MARVELD3, AC009097.2, ENSG00000261227, CFDP1, AC009163.7,
TMEM170A, ENSG00000261717, AC009163.6, WWOX-AS2, MLYCD, OSGIN1, CRISPLD2, GSE1, SLC7A5, GALNS, TRAPPC2L, ANKRD11, LOC128462377, RNU6-430P, RPL13, ENSG00000200084, AC133919.2, RILP, SERPINF2, CHRNE, ENO3, CAMTA2, AC004771.3, ENSG00000262678, SLC13A5,
SLC16A13, ASGR1, GABARAP, ENSG00000279641, SLC2A4, KCTD11, TNK1, FGF11, ENSG00000272884, ENSG00000288748, ENSG00000288929, CHD3, LINC00324, KRABD2, AC135178.4, MYH10, PMP22, LOC124903931, ENSG00000279660, PLD6, NT5M, SHMT1, PRPSAP2, ALDH3A1, MAP2K3,
LINC03146, VTN, AC015917.2, ALDOC, RPL23A, TRAF4, AC010761.2, FLOT2, AC024267.6, PIPOX, CORO6, AC104564.2, NSRP1, AC104984.2, hsa-mir-423, MIR423, MIR3184, ENSG00000265574, ENSG00000275688, CCL15, MRPL45, PCGF2, MSL1, KRT36, KRT17,
EIF1, ACLY, STAT5B, STAT5A, STAT3, CAVIN1, NAGLU, ENSG00000266929, MLX, CNTNAP1, CCR10, TMEM106A, ETV4, MPP3, UBTF, AC003102.1, ENSG00000288877, AC103703.1, NMT1, HEXIM2-AS2, ENSG00000228782, ENSG00000291120, TBKBP1, OSBPL7, TTLL6,
SNF8, ENSG00000289021, LRRC59, ENSG00000253102, ACSF2, ABCC3, TOB1, TOB1-AS1, AC007638.1, RAD51C, TEX14, IGBP1C, MIR4729, SMARCD2, AXIN2, BPTF, ENSG00000227036, CDR2L, SLC16A5, NUP85, CASKIN2, TSEN54, AC087289.5, ACOX1, TEN1,
TEN1-CDK3, RNF157-AS1, SPHK1, JMJD6, METTL23, MFSD11, SRSF2, SEPTIN9, AC111182.1, CYTH1, LGALS3BP, CBX2, AC116025.2, SLC26A11, SGSH, ENSG00000289913, BAHCC1, ENSG00000279692, FAAP100, SLC25A10, MAFG, MILIP, SLC16A3, MIR6787, NARF,
NARF-AS2, ENSG00000279744, TBCD, ENSG00000266575, LPIN2, TGIF1, MIR4317, VAPA, AP001109.1, ENSG00000265758, AC090229.1, MIR924HG, PIK3C3, ZBTB7C, MIR4743, ACAA2, SCARNA17, ENSG00000252139, ENSG00000267322, ENSG00000288828, TIMM21, FBXO15, CYB5A, AC090398.2, ZNF407,
ZNF407-AS1, TPGS1, ENSG00000266933, BSG, RNF126, AC004156.1, PTBP1, POLR2E, ENSG00000267736, ENSG00000279488, GAMT, ATP8B3, KLF16, LINC01775, AC092068.1, MIR7850, ENSG00000288906, TJP3, ZBTB7A, HDGFL2, AC011498.1, PLIN5, C3, TRIP10, GPR108,
SNAPC2, CERS4, AC022146.2, NFILZ, C3P1, MIR5589, SHFL, AC020931.1, ICAM1, ICAM4, KEAP1, ATG4D, KANK2, ANGPTL8, ENSG00000267174, CCDC159, AC024575.1, TNPO2, NFIX, ENSG00000267519, PGLYRP2, ENSG00000269516, CYP4F3, CYP4F12, CYP4F11,
RAB8A, USE1, MRPL34, ANO8, GTPBP3, BST2, BISPR, TMEM221, B3GNT3, SLC5A5, ENSG00000279617, ENSG00000273654, PIK3R2, ENSG00000268173, ENSG00000269145, IFI30, IQCN, GDF15, ISYNA1, ZNF253, CCNE1, DPY19L3, DPY19L3-DT, AC008738.2, HPN,
HAMP, ENSG00000280023, TBCB, POLR2I, ENSG00000279504, ZNF850, ZNF850-DT, ECH1, PAK4, PSMC4, EXOSC5, BCKDHA, ERICH4, Metazoa_SRP, PCAT19, CIC, ZNF230, ZNF230-DT, CEACAM16-AS1, BCL3, BCAM, BLOC1S3, EML2-AS1, FBXO46, SIX5,
LOC93429, HIF3A, PRKD2, SYNGR4, TMEM143, SPHK2, RPL18, FGF21, SNRNP70, RRAS, MED25, TBC1D17, AKT1S1, IL4I1, ATF5, NUP62, MYBPC2, SPACA6, PPP2R1A, ZNF766, ZNF816, ZNF816-ZNF321P, ENSG00000224579, PPP1R12C, AC010327.8,
PTPRH, AC010327.5, AC010327.7, ZNF460, ZNF304, AC005261.2, ZNF549, ZNF530, ZNF134, ZNF584, ENSG00000232098, MZF1, RPL23AP79, TRAPPC12, ALLC, RSAD2, RRM2, AC099344.2, AC106875.2, SLC7A15P, AC115619.1, MFSD2B, EFR3B, DNMT3A, AC104695.4,
AC074011.1, LINC00486, TTC7A, MCFD2, FANCL, AC007250.1, ENSG00000213486, WDPCP, TIA1, TGFA, PAIP2B, MTHFD2, AC073263.2, ENSG00000234521, WDR54, ENSG00000159239, C2orf81, TACR1, EVA1A-AS, GCFC2, AC005034.6, AC062037.3, ST3GAL5, ENSG00000232504, LSP1P4,
ENSG00000213355, SNRNP200, MGAT4A, CNOT11, RNF149, MIR5696, LIMS1, GCC2-AS1, MIR4435-2HG, TMEM87B, AC093675.1, TTL, AC012442.2, LOC124907871, LINC01191, ENSG00000224967, LINC01101, AC068282.2, AC068483.1, ENSG00000227632, DARS1, DARS1-AS1, ENSG00000279876, UPP2, ACVR1,
SCN1A, STK39, NFE2L2, AC079305.1, PJVK, PLEKHA3, AC093639.2, GULP1, CAVIN2, ENSG00000233766, SLC39A10, CCDC150, ENSG00000282836, MOB4, HSPD1, NDUFB3, HYCC2, RNU6-1206P, FAM117B, KRT8P15, CYP20A1, ENSG00000289294, CCNYL1, FZD5, IDH1,
KANSL1L, AC006994.2, ATIC, ENSG00000233143, PNKD, MOGAT1, IRS1, AC010735.2, AGFG1, MIR5703, SCYGR10, SLC19A3, MIR1244-1, NGEF, LOC101928881, DGKD, UBE2F, UBE2F-SCLY, ESPNL, GPR35, MAB21L4, ZCCHC3, SRXN1, ENSG00000226644, ENSG00000286022,
AL121899.4, ENSG00000274949, TMEM230, CRLS1, MCM8-AS1, ENSG00000230750, KIF16B, OVOL2, AL117332.1, ENSG00000236168, ACSS1, ENSG00000279322, FRG1CP, ENSG00000291100, HM13-AS1, BPIFB2, CBFA2T2, AL031668.1, GDF5, CEP250, SPAG4, LOC124904972, AL035420.1, NORAD, TGIF2,
TGIF2-RAB5IF, PLCG1, PLCG1-AS1, CCN5, CTSA, NEURL2, PCIF1, ELMO2, SLC13A3, RNU6-563P, ZNFX1, ZFAS1, SNORD12C, ENSG00000274760, ENSG00000277830, AL161937.1, LINC01275, LINC01273, LINC01270, RIPOR3, ADNP, MIR4756, CTSZ, HRH3, LAMA5,
SLCO4A1-AS1, SLC17A9, SLC2A4RG, SAMD10, AL355803.1, NRIP1, MIR99AHG, AP001172.2, APP, APP-DT, ADAMTS1, URB1, ENSG00000256073, EVA1C, DNAJC28, CBR1, ENSG00000289001, VPS26C, AP001412.1, ENSG00000227702, MIR6070, LINC00316, ENSG00000203416, GNB1L, RTL10,
ENSG00000289960, MIR3618, KLHL22, ENSG00000235062, THAP7, THAP7-AS1, IGLC5, ENSG00000224277, ZNF70, ENSG00000218537, GGT1, ENSG00000237601, AL022323.2, HPS4, SRRD, ZNRF3, ZNRF3-AS1, OSBP2, INPP5J, RNU6-1128P, FBXO7, APOL2, APOL1, MYH9, FOXRED2,
CACNG2, ENSG00000234688, PVALB, Z82185.1, GCAT, MAFF, ENSG00000286144, NPTXR, AL031590.1, RPL3, SNORD43, RPS19BP1, TEF, SEPTIN3, CYB5R3, ENSG00000182257, ENSG00000241990, AL121672.3, ENSG00000235159, ENSG00000289044, BX539320.1, DENND6B, BHLHE40, BHLHE40-AS1, SETD5,
OGG1, CAMK1, CRELD1, TSEN2, ENSG00000223398, HDAC11, HDAC11-AS1, NR2C2, FGD5-AS1, ENSG00000289130, LINC01985, TGFBR2, KLHL25P1, OSBPL10, ZNF860, CMTM6, CRTAP, OXSR1, CSRNP1, AC092053.2, LOC105377035, LOC105377043, ZBTB47, ENSG00000230084, HIGD1A,
ENSG00000280571, SETD2, ENSG00000227398, MAP4, RPS27P30, CAMP, SHISA5, PRKAR2A, PRKAR2A-AS1, DAG1, LINC03143, HEMK1, AC096920.1, ENSG00000173366, WDR82, GLYCTK, DENND6A, DENND6A-DT, RPP14, HTD2, ACOX2, PTPRG, ATXN7, PRICKLE2-AS3, ARL6IP5,
LINC00870, ROBO1, LINC02008, CGGBP1, C3orf38, LINC00879, CPOX, ST3GAL6, ENSG00000239445, DCBLD2, AC091212.1, CFAP44, ATP6V1A, NAA50, AC108693.2, ZBTB20-AS5, FAM162A, MIX23, PARP14, HEG1, SLC41A3, LOC124909425, RPN1, H1-10, ENSG00000206417,
SLCO2A1, KRT18P35, HLTF, HLTF-AS1, TM4SF1, TM4SF1-AS1, LOC101928105, AADACP1, MBNL1, TIPARP, LINC01322, PRKCI, SKIL, LINC02068, MIR1224, TRA2B, LPP, LPP-AS2, IL1RAP, MB21D2, ENSG00000229155, ENSG00000289385, TMEM44, ENSG00000229334, FAM151AP1,
TNK2, ZDHHC1P1, ENSG00000289828, BDH1, AC139887.3, MAEA, UVSSA, HTT, HTT-AS, DOK7, S100P, TBC1D14, ENSG00000245468, ENSG00000249219, RAB28, MED28, MED28-DT, PI4K2B, ENSG00000248227, UGDH, UGDH-AS1, KRT18P25, N4BP2, ENSG00000205794, RHOH,
CORIN, LRRC66, CLOCK, UGT2B7, ALB, AFP, CXCL8, ENSG00000233860, SEPTIN11, ENSG00000289586, FRAS1, COPS4, ENSG00000249262, PPM1K, PPM1K-DT, HERC5, TIGD2, MTTP, TRMT10A, SLC9B1, ENSG00000248740, CXXC4-AS1, LEF1-AS1, CFI, ENSG00000285330,
ENSG00000250938, AC053545.1, AC078850.2, ENSG00000290022, SH3D19, ARFIP1, TIGD4, TRIM2, DCHS2, C4orf46, ENSG00000198948, MIR4276, ENSG00000289951, CDKN2AIP, LINC02363, CENPU, ACSL1, KLKB1, BRD9, TRIP13, LPCAT1, DAP, DAP-DT, MYO10, SUB1,
OSMR, ENSG00000249740, PRKAA1, ENSG00000288911, SLC38A9, ENSG00000248727, PDE4D, ADAMTS6, TILRLS, KGD4, CCDC125, LOC340090, ENC1, GCNT4, DMGDH, BHMT2, SLF1, KIAA0825, ENSG00000249175, ERAP1, MACIR, STARD4, STARD4-AS1, NREP, SEMA6A,
SEMA6A-AS2, ENSG00000197536, ENSG00000283782, IRF1, C5orf24, PCBD2, ENSG00000279799, ENSG00000289267, CTNNA1, SLC23A1, STING1, PSD2-AS1, ENSG00000254363, EIF4EBP3, ENSG00000283602, PCDHGC3, ARHGAP26, MIR5197, RPL35AP17, ENSG00000239602, MIR145, ARHGEF37, ENSG00000286331, ENSG00000253852, TNIP1,
ENSG00000289970, RPL21P57, MIR378H, MIR3142HG, DUSP1, LOC105377730, ENSG00000289170, ATP6V0E1, ENSG00000253244, TSPAN17, PRR7, ENSG00000246334, PDLIM7, SQSTM1, ENSG00000250900, EXOC2, ENSG00000271727, GMDS, GMDS-DT, MYLK4, TGILR, AL031123.2, SNRNP48, TMEM14C, TMEM14B,
TMEM14B-DT, ENSG00000272162, GFOD1, JARID2, ENSG00000271888, DTNBP1, NUP153, KIF13A, KIAA0319, H2AC6, H2BC4, ENSG00000291336, H1-4, ENSG00000291338, H2BC11, H2AC11, ENSG00000237154, AL031118.1, ENSG00000176933, ZKSCAN3, ZSCAN31, LINC01623, TRIM27, TRIM15, IER3,
HCG20, VWA7, SNORD52, SNHG32, SLC44A4, EHMT2-AS1, KRT18P9, FANCE, MIR7111, FKBP5, ETV7, ENSG00000224666, CDKN1A, DINOL, PPIL1, LINC01276, PGC, BYSL, MED20, ENSG00000288721, ENSG00000237107, UBR2, SLC22A7, GTPBP2, MAD2L1BP,
LOC124901321, SCIRT, AL109615.4, SLC35B2, ENSG00000289276, LOC730101, GSTA12P, GCM1, RPS6P8, SH3BGRL2, ENSG00000280232, LYRM2, MDN1, CCNC, LINC02532, BEND3, LOC105377940, FAM184A, CCN2, LINC01013, AL078590.1, LOC124900217, RPS18P10, RN7SKP106, PHACTR2,
STXBP5-AS1, ENSG00000236591, GINM1, LATS1, LOC645967, SOD2, QKI, ENSG00000270419, ENSG00000280057, RNASET2, AL121935.2, AL353747.2, LOC105375118, ELFN1-AS1, LOC107986760, TTYH3, ENSG00000288792, AMZ1, RN7SKP130, TNRC18, ENSG00000290091, CYTH3, DAGLB, LOC124901582, ZNF853,
TMEM106B, AGMO, LOC105375170, IL6, IL6-AS1, NUP42, ENSG00000289109, LOC100506236, CREB5, CPVL, CHN2, PRR15, ENSG00000223813, FKBP14, POU6F2-AS1, MIR6838, UPP1, DDC, EGFR-AS1, ENSG00000289108, RNU6-313P, CLDN4, EIF4H, HIP1, TMEM120A,
ENSG00000290729, HSPB1, SEMA3C, FAM133B, ARPC1B, PTCD1, CPSF4, CYP3A43, MBLAC1, TSC22D4, TFR2, POP7, ZAN, TRIM56, ENSG00000228393, HBP1, DUS4L, COG5, DUS4L-BCAP29, IMMP2L, IFRD1, CAV1, ENSG00000242588, ENSG00000273270, SLC35B4,
CALD1, CYREN, AC083862.3, RPS17P12, AC004918.4, ZYX, FAM131B-AS2, MIR6892, OR6B1, OR2A12, ENSG00000286171, AC004877.1, RARRES2, REPIN1, CCT8L1P, LINC01003, ENSG00000285861, ENSG00000254367, DLC1, VPS37A, CNOT7, MTUS1, FGL1, SH2D4A, DMTN,
REEP4, PDLIM2, ENSG00000248235, CLU, ZNF395, AC124067.4, LETM2, AC069120.1, AP3M2, AC103724.3, PLAT, ENSG00000254131, FNTA, AC064807.2, LOC105375840, ENSG00000288966, IL7, ENSG00000285744, LOC124901966, IRF5P1, ENSG00000275386, VIRMA, VIRMA-DT, NDUFAF6, TP53INP1,
SPAG1, RNF19A, ANKRD46, SLEAR, KLF10, LOC101927245, ENSG00000253669, CTHRC1, SYBU, DSCC1, DEPTOR, ENSG00000245330, ENSG00000253410, ATAD2, FBXO32, PCAT2, MYC, CASC11, ENSG00000229140, CYRIB, ENSG00000253720, DPPA3P7, ST3GAL1, ENSG00000261220, ENSG00000289050,
DENND3, DENND3-AS1, EEF1D, TIGD5, SHARPIN, MAF1, CPSF1, AC233992.3, FOXH1, GPT, COMMD5, ZNF250, BRD10, MIR4665, ENSG00000288876, NFIB, FREM1, CNTLN, RIGI, SPINK4, DNAJB5, DNAJB5-DT, AL133410.1, HRCT1, RNA5SP283,
LINC01410, AL512625.3, ENSG00000289159, TRPM3, C9orf40, ENSG00000203321, HNRNPK, ENSG00000232743, ENSG00000287750, CKS2, NFIL3, PRSS47P, ZNF484, FAM120AOS, PTCH1, AL161729.1, TMOD1, XPA, KRT18P13, AL445531.1, C9orf152, PTGR1, LRRC37A5P, FAM225B, FAM225A,
RGS3, AMBP, ORM1, ORM2, PSMD5, GSN, AL513122.2, AL356309.1, LRSAM1, PTRH1, EEIG1, LINC01503, LOC124900275, PTGES, CACFD1, ADAMTSL2, OLFM1, DIPK1B, ENSG00000273066, ABCA2, TUBB4B, TOR4A, BX255925.4, P2RY8, ARSF,
TBL1X, PIGA, SCML1, PDK3, MID1IP1, AF241728.2, MAOB, ENSG00000236751, RGN, WAS, OTUD5, RNU6-722P, ENSG00000288908, AL158141.1, ZMYM3, NONO, RN7SL648P, TBC1D8B, PLS3, LONRF3, ENSG00000101883, NKAPP1, APLN, DUSP9, IKBKG
